# ZNF286A (zinc finger protein 286A)

Organism: Homo sapiens
Source: ChEA3 tissue library, innate immunity
Content: genes co-expressed with the factor in samples of this tissue

Co-expressed genes (300):
MAP3K9, AMER2, MARK1, ARMCX4, EPB41L5, EFCAB7, SULT1C4, RNF180, ARPP21, PARD3B, GLRA2, PDS5B, CACNA2D2, MYO16, DLG3, FSD1, PLEKHG1, CNTNAP2, ZNF532, MLF1, TTBK1, KATNAL1, FER, KLHL1, SPIN1,
SRCIN1, NONO, FUT9, RFTN2, LSM14A, FRRS1L, DZIP1, SLC12A2, ABI2, CCDC160, MID1, MATR3, MRFAP1L1, SCHIP1, YES1, RCN2, MAGI2, HLTF, WNK3, SGCB, SLC25A4, CXADR, SEPTIN7, MYH10, ZNF827,
RUFY3, SPTBN1, SKA2, ATRX, IFT38, ZNF521, TP53BP1, SCN2A, PTPN11, IPO9, ZNF711, CASC3, PPP2R2B, LRRC7, ARHGDIG, HMGN1, IRS1, ROBO1, GRIA4, FNBP1L, RBFOX2, PARD3, SYT11, FZD3, ATCAY,
CNTNAP3B, MAGI1, MAPK10, RP3-403A15.5, ELAVL2, PCYT1B, TTC3, NLGN4X, SCRN1, SGCE, ATAD1, PAX3, ANK2, KIF5A, KIF3A, KIAA1549, PLCXD3, NCKAP1, PNMA2, NOVA2, CBX5, SMC3, PCDH7, CEP97, MYEF2,
AUTS2, PEG3, JAM3, DPP10, ST8SIA1, NAP1L1, JAM2, GPC2, DENR, GPM6B, MAP1B, TCAF1, ZNF536, FGF11, KIF5C, PCDHB2, MAP2, PRKAB2, VANGL2, ENAH, WDR17, PIK3R3, DENND2A, GRIA3, MAP6,
TMEM200C, MAP9, FSTL5, SCRN3, SMARCA1, CNTN4, DBN1, NCAM2, FAM171B, WNT3, TTLL7, PNMA8A, C14orf132, CBX1, PFN2, SCN3A, SDK1, KLF12, IFT81, SOX11, NCBP2, MEX3A, RIMS1, AKAP6, PPP1R9A,
LRRC4C, TMEFF2, MPDZ, WDR27, SOX9, ARL10, ZNF292, ENOX1, AP2B1, CADPS, ZNF608, PCDH10, BICD1, KIF21A, USP22, FAM171A1, OGA, ZFHX4, CACNG8, EPB41L4B, PREX2, NOVA1, TOX3, DLG5, DCLK1,
FAT3, NALF1, CTNND2, DDAH1, NMNAT2, MAGI3, KLHL23, CEP290, DACH1, SCN3B, PCDHA6, LRCH2, MARCHF6, DAB1, PCDHB10, MMP16, CASD1, ASXL3, SEMA6A, WASF3, PHF21B, CDH2, ADGRL2, ARK2C, SV2A,
CHD7, STOX2, GLI3, CACHD1, DCLK2, CLIP3, ADGRB3, CCDC102B, PCDH17, CDC42BPA, CPLX2, RP11-382A20.3, SLC16A14, MCC, SLC17A8, PTPRD, AFDN, NGRN, TUSC3, NINL, ZFYVE9, CASK, TJP1, LRP6, GPRASP1,
DHX40, GPRASP2, RSF1, ZEB1, DLGAP1, GPRASP3, ERC2, TSPYL4, CLCN3, SLAIN1, TSPAN6, SLC30A9, NRCAM, MBOAT2, PPFIA2, PTPN21, SNAP91, PDZRN3, PREPL, DENND5B, HNRNPDL, POU3F3, CNTN1, IGDCC4, KIF1A,
ZIC1, KIAA1549L, TMEM178B, KIAA0408, NAP1L3, MORN4, GOLGA2P10, CFDP1, ARHGEF25, TENM4, PSIP1, MCF2L, FEZ1, POU3F2, SLC35F1, BMP7, FMN2, CNN3, AGAP1, TMEM14A, FAM184A, NBEA, ADCY1, LRRIQ1, EFNB2,
LRRN3, NUCKS1, TRIM9, FIGN, ADGRL3, CASTOR3P, RAB6B, POU3F4, TRIM37, ROBO2, TRPC1, PGAP1, TNKS, ZIC3, NOS1AP, MSL1, NEO1, MYT1L, TMEFF1, NRG3, CACNA2D1, NOL4, DCX, PAK3, ANKRD50
